Organism: Homo sapiens
Source: DSigDB
Evidence: text mining of abstracts

Genes named with it (5):
- FGF23 (fibroblast growth factor 23): PMID 20924400, 21561999, 21561999, 24366459, 24710520
- LYZ (lysozyme): PMID 22830503, 24677638, 20715127, 23774197, 22909409, 24099781
- POU1F1 (POU class 1 homeobox 1): PMID 22948213, 24366459, 20709201, 24710520, 24710520
- SLC25A16 (solute carrier family 25 member 16): PMID 21087902, 21795010, 20669091, 22830503, 23898382, 20419839
- THBS1 (thrombospondin 1): PMID 23973843, 23072701, 24334094, 24215705, 23541204

Compound: TRISODIUM PHOSPHATE
